mitotic
Homo sapiens, Harmonizome dataset GeneRIF Biological Term Annotations

Set type: biological term
Association: gene-biological term associations from literature-supported statements describing functions of genes
Measurement: association by literature curation

Genes (493):
RPA2, SEPTIN7, CDC25C, ARR3, MAD2L2, KIF4A, STUB1, HIF1A, HSPA1A, KIFC1, XRCC4, NSMCE2, NUP153, TUBGCP5, NQO1, MCM7, DCX, STAM2, ERCC6L, MISP, EIF4G1, TAOK1, CCND3, CSNK1D, HAUS6,
FIGN, MIS12, STIL, ARHGEF2, RIC8A, MARK2, MAPK8, STOX1, CD99, MASTL, RANBP1, CTBP1, ITGA3, CDKN2AIP, PIN1, IFT88, PLK1, MELK, MAPK12, HNRNPU, ANAPC1, AR, GSK3B, KIF20A, HDAC3,
TRIOBP, PKMYT1, SKI, IFIT2, MDC1, BCL2L1, SNAPC2, ATG5, PDGFRA, PPP2R2B, MYCN, PUM2, CDKN1B, HDAC2, NEDD9, MYBL2, SETMAR, RGS14, MARCKS, FLNA, TMEM201, MAPRE3, KMT2A, ACTR8, SPIN1,
MARK4, MCM2, TUBG1, RACGAP1, E2F1, BTRC, ERCC3, PPP1R13L, NFAT5, CFL1, MCL1, KRAS, RRS1, CDK5, BIRC5, BANF1, BRAF, EGFR, PROM1, SFN, MGRN1, PSRC1, PCM1, NDEL1, KIF11,
RASSF5, SBDS, STAG2, ASPM, CENPF, KIF18B, MIR363, CUX1, MYOD1, TINF2, MSLN, UBE2S, HSF2, CLASP1, HTRA2, MCPH1, FOXA1, FERMT1, CDC6, NPM1, TRIP13, IK, EIF2AK2, PLK2, KIT,
ACTB, KIF9, LATS2, USP50, TCN1, DCLRE1A, MAP3K11, GOLGA2, STARD9, CNTROB, CHEK1, PARP3, ZW10, MAPK1, RHOB, FRY, HAUS8, MYH9, CTBP2, SAE1, CASP3, MTBP, UBD, FLI1, TP73,
HDAC1, KMT2E, BOD1, EPN1, GNAI3, BCL2L11, NUMA1, CDCA8, ARHGDIB, CDC20, DIXDC1, NES, BUB1B, NEDD1, RIOK2, SMC2, H3-4, STMN1, STX5, HOXB13, PPP4C, CYLD, SPICE1, CCNE1, CCNA2,
NTRK1, LLGL2, BRCA1, SMARCB1, RASSF1, ERBB2, STK3, WWC1, EYA1, KRT15, NF1, YWHAH, BORA, MAD2L1BP, CCNB1, CHEK2, RPA1, RAF1, MAPK7, SEPTIN2, ARPC1B, SEC24C, WT1, TGFBI, CELF2,
RALB, APP, CASP8, CASP6, MIR28, H2AX, MME, CDK1, MTOR, HMGA2, TPPP, AURKAIP1, EBNA1BP2, LIMK2, USP37, CCNB2, CDKN1C, RCC1, EWSR1, PRKDC, REXO2, PINX1, CDC14B, SUPV3L1, BACH1,
CKAP2L, CENPA, PPP6C, KIF2B, CEP192, NEK9, NSUN2, KIF20B, PLK4, MOS, BIRC2, PRC1, EPB41, TP63, BRCA2, SUN2, MAD2L1, SUMO2, KIF22, SGK1, MAPK3, NEK6, UBE2Q2, CEP70, UBE2C,
CDH1, ETV6, PRKCI, CDCA2, MUS81, SMC1A, TTN, TTF2, MCM5, ITGA5, TWNK, YWHAG, PTK2, SACM1L, TFAP4, TNKS, WEE1, PTGS2, NFKB1, CLTC, DLG1, TPR, PSIP1, UBA2, CKAP2,
DIDO1, MAPK14, ECT2, KLHDC8B, VCP, MIIP, MAN2C1, TACC1, KRT10, RAB24, PAK1, LATS1, PRKAA1, ATM, MCM3AP, NCAPD2, GPSM1, E2F4, PARD6B, BCL2, LMNB2, CDK5RAP3, MAGEC2, CHD1L, AURKA,
NRAS, RECQL, GLRX3, SKP1, SRSF3, YAP1, KIF2A, NUDC, TPX2, TK1, RAN, SMC6, PHB2, CUL1, RALBP1, AXIN1, SGO1, TNFSF10, XPO1, GPSM2, TACC3, EIF4A1, FZR1, CTNNB1, RAD51,
FANCD2, FLCN, GORASP1, CIP2A, TBP, ATR, FAN1, CENPT, PDS5A, SPDYC, TBCD, TXNIP, TTK, KIF2C, ANAPC15, TPP2, SPATC1, ACTR3, ARRB2, CKAP5, SUN1, MAD1L1, RANBP2, RNF213, TACC2,
BIRC6, KRT19, ATRX, H1-4, TGFB1, VASP, RPGRIP1L, UIMC1, COPS5, NDC80, OGG1, KNSTRN, VEGFA, DNTTIP1, SON, KIF23, NUP98, ROS1, DDX11, TOP2A, NEK2, INCENP, TIMELESS, KIF18A, DVL2,
PRP4K, TERF1, RAPGEF3, RHOA, RALA, CDK11A, TSPY1, NOTCH1, CEP250, C6orf89, CDK11B, SMC3, DCTN1, PTMA, PTTG1, TPT1, PIK3CA, CCDC6, CC2D1A, USP16, LIMK1, TP53, CDC25B, DDX3X, LDLRAP1,
PGRMC1, RSF1, CHFR, LMNB1, PLK3, PRAP1, DYNC1H1, DAXX, ZWINT, STIM1, MKI67, HOXC10, CENPE, SIRT3, KPNB1, ACTR2, PKHD1, SAPCD2, SUMO3, USP15, MYC, VIM, AURKB, RAB1A, RUNX1,
MIR378A, MAP2K1, RB1, RACK1, CNOT3, CEP63, SNCG, FCP1, ENSA, UCHL1, CENPW, MOB1A, MAPRE1, LIN9, RAD9A, IL19, GNAI1, ANXA11, SIAH1, CDK2, CDKN2A, SPAG5, APC, PTPA, STK38,
BID, NEIL1, DNM1L, SPC25, XRCC3, CDKN1A, SRSF10, ZC3HC1, TP53BP1, SUMO1, MIDEAS, MAP1S, ILK, NCAPH, BUB1, NUMB, DIRAS3, CD44, MSI1, WNK1, VRK1, CASP2, TERT, NEK7, SMC5,
RAB5A, BRD4, BCR, GMIP, FOXM1, NINL, NFYA, CFLAR, ITGB1, TOPBP1, SRSF1, BUB3, GEM, EFHC1, SENP3, FIS1, RPTOR, DPYSL3
